# ZNF260 (zinc finger protein 260)

Organism: Homo sapiens
Source: ChIP-Atlas target genes
Method: ChIP-seq peaks within 1 kb of the transcription start site, averaged over public experiments; at most 1,000 genes are listed

Genes ranked by mean peak score (90):
- MTRNR2L2 (MT-RNR2 like 2 (pseudogene))
- NPAS4 (neuronal PAS domain protein 4)
- XKR7 (XK related 7)
- MTRNR2L8 (MT-RNR2 like 8 (pseudogene))
- IQSEC3 (IQ motif and Sec7 domain ArfGEF 3)
- ANKEF1 (ankyrin repeat and EF-hand domain containing 1)
- SEC22C (SEC22 homolog C, vesicle trafficking protein)
- HTR5A (5-hydroxytryptamine receptor 5A)
- RAB37 (RAB37, member RAS oncogene family)
- CHGB (chromogranin B)
- PRMT5 (protein arginine methyltransferase 5)
- ADAM22 (ADAM metallopeptidase domain 22)
- CDIP1 (cell death inducing p53 target 1)
- PIK3R3 (phosphoinositide-3-kinase regulatory subunit 3)
- CELSR3 (cadherin EGF LAG seven-pass G-type receptor 3)
- RANBP3 (RAN binding protein 3)
- IFNGR1 (interferon gamma receptor 1)
- TMEM186 (transmembrane protein 186)
- PMM2 (phosphomannomutase 2)
- CPLX2 (complexin 2)
- ZNF337 (zinc finger protein 337)
- BARHL1 (BarH like homeobox 1)
- HEMK2 (HemK methyltransferase 2, ETF1 glutamine and histone H4 lysine)
- MRPS31 (mitochondrial ribosomal protein S31)
- GLRA1 (glycine receptor alpha 1)
- MTF2 (metal response element binding transcription factor 2)
- C10orf88 (chromosome 10 open reading frame 88)
- HECTD1 (HECT domain E3 ubiquitin protein ligase 1)
- SLC7A6OS (solute carrier family 7 member 6 opposite strand)
- PRMT7 (protein arginine methyltransferase 7)
- H4C12 (H4 clustered histone 12)
- PET117 (PET117 cytochrome c oxidase chaperone)
- KAT14 (lysine acetyltransferase 14)
- DPY19L4 (dpy-19 like 4)
- CCNC (cyclin C)
- EIF2B3 (eukaryotic translation initiation factor 2B subunit gamma)
- DHRS4L2 (dehydrogenase/reductase 4 like 2)
- ABCC6 (ATP binding cassette subfamily C member 6)
- COG7 (component of oligomeric golgi complex 7)
- PCIF1 (phosphorylated CTD interacting factor 1)
- TMEM268 (transmembrane protein 268)
- NME1-NME2 (NME1-NME2 readthrough)
- NME1 (NME/NM23 nucleoside diphosphate kinase 1)
- PLEKHM3 (pleckstrin homology domain containing M3)
- PEX3 (peroxisomal biogenesis factor 3)
- ADAT2 (adenosine deaminase tRNA specific 2)
- WDR36 (WD repeat domain 36)
- GCFC2 (GC-rich sequence DNA-binding factor 2)
- FITM2 (fat storage inducing transmembrane protein 2)
- AIP (AHR interacting HSP90 co-chaperone)
- SCFD1 (sec1 family domain containing 1)
- CASC3 (CASC3 exon junction complex subunit)
- PCNA (proliferating cell nuclear antigen)
- NEURL2 (neuralized E3 ubiquitin protein ligase 2)
- DCP1A (decapping mRNA 1A)
- CTSA (cathepsin A)
- GTF2H2C (GTF2H2 family member C)
- GTF2H2 (general transcription factor IIH subunit 2)
- EIF2D (eukaryotic translation initiation factor 2D)
- TRIAP1 (TP53 regulated inhibitor of apoptosis 1)
- MSL2 (MSL complex subunit 2)
- MRPL45 (mitochondrial ribosomal protein L45)
- RPS7 (ribosomal protein S7)
- CPQ (carboxypeptidase Q)
- STX16 (syntaxin 16)
- MRPL53 (mitochondrial ribosomal protein L53)
- TMEM242 (transmembrane protein 242)
- DDX19B (DEAD-box helicase 19B)
- CCNL1 (cyclin L1)
- RFC1 (replication factor C subunit 1)
- CYP20A1 (cytochrome P450 family 20 subfamily A member 1)
- THOC3 (THO complex subunit 3)
- ARL6IP1 (ARL6 interacting reticulophagy regulator 1)
- MRPL21 (mitochondrial ribosomal protein L21)
- IGHMBP2 (immunoglobulin mu DNA binding protein 2)
- MRPL58 (mitochondrial ribosomal protein L58)
- SPATC1L (spermatogenesis and centriole associated 1 like)
- ANKRD36C (ankyrin repeat domain 36C)
- H4C11 (H4 clustered histone 11)
- DCAF10 (DDB1 and CUL4 associated factor 10)
- DHX40 (DEAH-box helicase 40)
- SAYSD1 (SAYSVFN motif domain containing 1)
- ITPRID2 (ITPR interacting domain containing 2)
- HDAC4 (histone deacetylase 4)
- CEP295 (centrosomal protein 295)
- CSTF1 (cleavage stimulation factor subunit 1)
- AURKA (aurora kinase A)
- DTD2 (D-aminoacyl-tRNA deacylase 2)
- MARCHF7 (membrane associated ring-CH-type finger 7)
- BBS5 (Bardet-Biedl syndrome 5)
